Organism: Homo sapiens
Source: miEAA, NPInter precursor

microRNAs (1):
hsa-mir-1301

microRNA set: SEPHS2
